Organism: Danio rerio
Source: FishEnrichr library GO Biological Process 2018
Set type: genes annotated to a Gene Ontology biological process

Genes (37):
atp6ap1b atp6v1f atr cactin ccsapb cdc25b cdk1 cfap20 chrd dharma disc1 dync1li1 dync1li2 dzip1 foxh1 gbx1 gper1 h2af1al has2 hdac4 lhx1a lypd6 ndr2 nfe2 noto
parp3 rnf207b shha smad5 spaw sulf1 tbx16 tbxta tpcn2 trip12 zeb1a zeb1b

Gene list: regulation of embryonic development (GO:0045995)
